Organism: Macaca mulatta
Source: Gene Ontology annotations
Aspect: molecular function
Evidence codes: IEA electronic annotation

Genes annotated directly (1):
- KCNA5 (potassium voltage-gated channel subfamily A member 5): enables, IEA

GO term: voltage-gated potassium channel activity involved in bundle of His cell action potential repolarization
Enables the transmembrane transfer of a potassium ion by a voltage-gated channel through the plasma membrane of a bundle of His cell contributing to the repolarization phase of an action potential. A voltage-gated channel is a channel whose open state is dependent on the voltage across the membrane in which it is embedded.
Identifier: GO:0086087
Parent terms: is a voltage-gated potassium channel activity involved in cardiac muscle cell action potential repolarization
